# KDM4C

Organism: Homo sapiens
Source: Harmonizome dataset Pathway Commons Protein-Protein Interactions
Set type: interacting protein
Association: protein-protein associations from low-throughput or high-throughput protein-protein interaction data
Measurement: association by data aggregation

lysine (K)-specific demethylase 4C. This gene is a member of the Jumonji domain 2 (JMJD2) family. The encoded protein is a trimethylation-specific demethylase, and converts specific trimethylated histone residues to the dimethylated form. This enzymatic action regulates gene expression and chromosome segregation. Chromosomal aberrations and changes in expression of this gene may be found in tumor cells. Alternative splicing results in multiple transcript variants. [provided by RefSeq, Jan 2015] (NCBI Entrez Gene Database, 23081)

Genes (9):
H3C2, HDAC1, UBC, CBX4, H3-3A, H3C15, PPARG, KDM4A, HDAC3

Link: http://www.ncbi.nlm.nih.gov/gene/23081
